HB51 (AT5G03790) (part 1 of 5)
Arabidopsis thaliana, AGRIS AtRegNet

DAP-seq targets, PMID 27203113 (11565):
3BETAHSD/D2, 4CL1, 4CL5, 5PTASE11, 5PTase12, 5PTASE13, A/N-InvC, A/N-InvD, AAE12, AAE13, AAE17, AAE3, AAH, AAO2, AAP1, AAP3, AAP4, AAP5, AAP6, AAP8, AAPT2, AAS, AAT1, AATP1, ABC4,
ABCA2, ABCA5, ABCA6, ABCA7, ABCB1, ABCB13, ABCB14, ABCB15, ABCB16, ABCB17, ABCB18, ABCB19, ABCB2, ABCB20, ABCB3, ABCB4, ABCB6, ABCB7, ABCB9, ABCC1, ABCC10, ABCC13, ABCC14, ABCC2, ABCC5,
ABCD1, ABCF1, ABCG1, ABCG11, ABCG12, ABCG13, ABCG17, ABCG18, ABCG20, ABCG21, ABCG22, ABCG25, ABCG29, ABCG30, ABCG32, ABCG34, ABCG37, ABCG38, ABCG39, ABCG4, ABCG42, ABCG43, ABCG5, ABCG9, ABCI12,
ABCI14, ABCI21, ABCI7, ABF2, ABF3, ABF4, ABI1, ABI2, ABI3, ABI4, ABI5, ABIL3, ABIL4, ABS2, ACA.l, ACA1, ACA2, ACA4, ACA6, ACA7, ACA8, ACAT2, ACBP1, ACBP5, ACC1,
ACC2, ACD11, ACD2, ACD32.1, ACHT2, ACHT4, ACHT5, ACI1, ACL, ACL5, ACLA-1, ACO1, ACO2, ACO3, ACR11, ACR12, ACR3, ACR4, ACR5, ACR7, ACS, ACS11, ACS2, ACS5, ACS6,
ACS7, ACS8, ACS9, ACT12, ACT4, ACT7, ACT8, ACX4, ACX6, ADC2, ADF1, ADF3, ADF5, ADF9, ADH1, ADK1, ADL6, ADNT1, ADPG1, ADR1-L3, ADS1, ADS2, ADS4, ADT4, ADT5,
AFB2, AFB3, AFH1, AFH14, AFO, AFP1, AFP2, AFP3, AG, AGAL1, AGAL2, AGC1.5, AGC2-1, AGD1, AGD6, AGG3, AGK2, AGL12, AGL14, AGL17, AGL18, AGL19, AGL20, AGL21, AGL23,
AGL24, AGL26, AGL31, AGL33, AGL36, AGL38, AGL42, AGL44, AGL46, AGL48, AGL49, AGL54, AGL6, AGL62, AGL66, AGL72, AGL78, AGL79, AGL8, AGL80, AGL81, AGL83, AGL87, AGL90, AGL91,
AGL93, AGL95, AGL96, AGL97, AGL98, AGL99, AGO1, AGO3, AGO4, AGO6, AGO7, AGP1, AGP10, AGP12, AGP13, AGP14, AGP16, AGP18, AGP2, AGP20, AGP21, AGP22, AGP24, AGP25, AGP26,
AGP27, AGP31, AGP4, AGP40, AGP41, AGP5, AGP7, AGP9, AGT3, AGY1, AHL19, AHL20, AHL22, AHP1, AHP2, AHP4, AHP5, AIB, AIF1, AIG1, AIG2, AIG2L, AIL5, AIL7, AILP1,
AIM1, AIR1, AIR3, AIRP1, AIRP2, AK-HSDH II, AK-LYS1, AKR2B, AL1, AL3, AL6, AL7, ALA1, ALA3, ALB1, ALB3, ALB4, ALC, ALD1, ALDH11A3, ALDH22A1, ALDH2B4, ALDH2B7, ALDH2C4, ALDH3F1,
ALDH3H1, ALDH3I1, ALDH6B2, ALE1, ALE2, ALF5, ALG10, ALMT12, ALMT9, ALN, ALPHA DOX2, alpha-ADR, ALPHA-SNAP1, ALS3, ALY1, ALY4, AMI1, AMP1, AMR1, AMSH1, AMSH3, AMT1;3, AMT1;4, AMT2, AN,
AN3, ANAC087, ANK, ANL2, ANN6, ANNAT1, ANNAT2, ANNAT4, ANT, AO, AO1, AOC3, AOP1, AOP2, AOP3, AOS, AOX1A, AOX1D, AP19, AP2, APC10, APC2, APE2, APEM9, APG1,
APG12B, APG3, APG8A, APG9, APK1A, APK2A, APL, APL2, APM1, APO3, APPB1, APR1, APRL6, APRR2, APRR6, APRR8, APS1, APS4, APT2, APT3, APT4, APT5, APY1, APY2, ARA-2,
ARA12, ARA6, ARAB-1, ARABIDILLO-2, ARAD2, ARASP, ARC5, ARD3, AREB3, ARF1, ARF11, ARF13, ARF14, ARF16, ARF19, ARF1A1C, ARF4, ARF6, ARF8, ARF9, ARFB1A, ARFB1B, ARG1, ARGOS, ARI1,
ARI14, ARI3, ARI4, ARIA, ARL, ARL2, ARLA1A, ARLA1C, ARLA1D, ARO3, ARP1, ARP6, ARPC1A, ARPC1B, arpc2b, ARR11, ARR3, ARR6, ARR7, ARR9, ArRABA1h, ARSK1, ARV1, ARV2, AS1,
AS2, ASA2, ASE1, ASF1B, ASG1, ASG2, ASG3, ASG5, ASG8, ASL1, ASL15, ASL5, ASL9, ASML2, ASN2, ASP3, ASP4, ASPG1, AST56, AST91, ASY1, AT-HSFA5, AT-P4H-1, At17.1, AT1G01170,
AT1G01240, AT1G01250, AT1G01260, AT1G01300, AT1G01310, AT1G01320, AT1G01471, AT1G01490, AT1G01540, AT1G01570, AT1G01800, AT1G01830, AT1G01840, AT1G01930, AT1G01990, AT1G02070, AT1G02080, AT1G02210, AT1G02228, AT1G02270, AT1G02320, AT1G02350, AT1G02460, AT1G02480, AT1G02630,
AT1G02650, AT1G02670, AT1G02681, AT1G02770, AT1G02810, AT1G02952, AT1G02960, AT1G02990, AT1G03010, AT1G03030, AT1G03070, AT1G03180, AT1G03200, AT1G03400, AT1G03520, AT1G03545, AT1G03660, AT1G03730, AT1G03740, AT1G03760, AT1G03830, AT1G03890, AT1G03982, AT1G03990, AT1G04000,
AT1G04040, AT1G04150, AT1G04171, AT1G04200, AT1G04230, AT1G04280, AT1G04290, AT1G04330, AT1G04360, AT1G04380, AT1G04390, AT1G04445, AT1G04490, AT1G04650, AT1G04680, AT1G04720, AT1G04780, AT1G04800, AT1G04850, AT1G04880, AT1G04890, AT1G04985, AT1G04990, AT1G05140, AT1G05170,
AT1G05210, AT1G05290, AT1G05291, AT1G05310, AT1G05330, AT1G05370, AT1G05380, AT1G05430, AT1G05575, AT1G05615, AT1G05650, AT1G05660, AT1G05700, AT1G05710, AT1G05805, AT1G05840, AT1G05870, AT1G05920, AT1G05950, AT1G05990, AT1G06090, AT1G06120, AT1G06148, AT1G06170, AT1G06210,
AT1G06330, AT1G06340, AT1G06440, AT1G06480, AT1G06500, AT1G06610, AT1G06620, AT1G06890, AT1G06990, AT1G07050, AT1G07100, AT1G07119, AT1G07135, AT1G07175, AT1G07190, AT1G07200, AT1G07270, AT1G07330, AT1G07450, AT1G07480, AT1G07485, AT1G07500, AT1G07520, AT1G07550, AT1G07560,
AT1G07580, AT1G07650, AT1G07680, AT1G07710, AT1G07760, AT1G07830, AT1G07930, AT1G07985, AT1G07990, AT1G08032, AT1G08035, AT1G08120, AT1G08165, AT1G08170, AT1G08230, AT1G08270, AT1G08315, AT1G08340, AT1G08350, AT1G08440, AT1G08580, AT1G08590, AT1G08592, AT1G08610, AT1G08760,
AT1G08890, AT1G08900, AT1G08910, AT1G08940, AT1G09050, AT1G09160, AT1G09245, AT1G09310, AT1G09390, AT1G09490, AT1G09500, AT1G09510, AT1G09550, AT1G09645, AT1G09650, AT1G09660, AT1G09665, AT1G09710, AT1G09794, AT1G09812, AT1G09880, AT1G09935, AT1G10095, AT1G10120, AT1G10140,
AT1G10180, AT1G10190, AT1G10260, AT1G10310, AT1G10340, AT1G10350, AT1G10380, AT1G10455, AT1G10490, AT1G10538, AT1G10586, AT1G10588, AT1G10610, AT1G10640, AT1G10650, AT1G10705, AT1G10730, AT1G10740, AT1G10747, AT1G10750, AT1G10810, AT1G10820, AT1G10850, AT1G10900, AT1G10990,
AT1G11070, AT1G11120, AT1G11160, AT1G11170, AT1G11210, AT1G11220, AT1G11230, AT1G11240, AT1G11320, AT1G11330, AT1G11380, AT1G11410, AT1G11440, AT1G11540, AT1G11550, AT1G11572, AT1G11608, AT1G11620, AT1G11655, AT1G11670, AT1G11690, AT1G11700, AT1G11710, AT1G11780, AT1G11920,
AT1G12015, AT1G12050, AT1G12064, AT1G12070, AT1G12080, AT1G12100, AT1G12120, AT1G12180, AT1G12190, AT1G12250, AT1G12330, AT1G12380, AT1G12390, AT1G12490, AT1G12500, AT1G12530, AT1G12540, AT1G12570, AT1G12630, AT1G12665, AT1G12669, AT1G12730, AT1G12890, AT1G12938, AT1G12990,
AT1G13130, AT1G13160, AT1G13195, AT1G13240, AT1G13310, AT1G13350, AT1G13370, AT1G13448, AT1G13490, AT1G13510, AT1G13550, AT1G13609, AT1G13630, AT1G13635, AT1G13670, AT1G13720, AT1G13780, AT1G13830, AT1G13930, AT1G13940, AT1G14010, AT1G14020, AT1G14040, AT1G14070, AT1G14185,
AT1G14240, AT1G14250, AT1G14260, AT1G14330, AT1G14430, AT1G14450, AT1G14470, AT1G14549, AT1G14560, AT1G14580, AT1G14600, AT1G14630, AT1G14640, AT1G14670, AT1G14686, AT1G14710, AT1G14770, AT1G14780, AT1G14820, AT1G14930, AT1G14960, AT1G15010, AT1G15120, AT1G15130, AT1G15350,
AT1G15530, AT1G15560, AT1G15610, AT1G15620, AT1G15630, AT1G15640, AT1G15650, AT1G15670, AT1G15680, AT1G15772, AT1G16020, AT1G16040, AT1G16100, AT1G16170, AT1G16250, AT1G16489, AT1G16510, AT1G16550, AT1G16560, AT1G16570, AT1G16600, AT1G16670, AT1G16850, AT1G16858, AT1G16860,
AT1G16950, AT1G17147, AT1G17150, AT1G17200, AT1G17270, AT1G17330, AT1G17340, AT1G17360, AT1G17400, AT1G17410, AT1G17500, AT1G17520, AT1G17610, AT1G17630, AT1G17744, AT1G17780, AT1G17830, AT1G17850, AT1G17940, AT1G17960, AT1G17970, AT1G18000, AT1G18060, AT1G18130, AT1G18280,
AT1G18290, AT1G18460, AT1G18540, AT1G18660, AT1G18720, AT1G18850, AT1G18871, AT1G18900, AT1G19000, AT1G19025, AT1G19086, AT1G19110, AT1G19190, AT1G19230, AT1G19240, AT1G19310, AT1G19320, AT1G19330, AT1G19340, AT1G19373, AT1G19380, AT1G19397, AT1G19400, AT1G19430, AT1G19450,
AT1G19460, AT1G19600, AT1G19620, AT1G19710, AT1G19740, AT1G19750, AT1G19835, AT1G19840, AT1G19900, AT1G19960, AT1G20040, AT1G20110, AT1G20132, AT1G20135, AT1G20250, AT1G20280, AT1G20320, AT1G20370, AT1G20405, AT1G20480, AT1G20500, AT1G20580, AT1G20600, AT1G20640, AT1G20657,
AT1G20735, AT1G20740, AT1G20823, AT1G20890, AT1G20920, AT1G20990, AT1G21000, AT1G21010, AT1G21020, AT1G21050, AT1G21060, AT1G21070, AT1G21090, AT1G21320, AT1G21330, AT1G21395, AT1G21470, AT1G21510, AT1G21525, AT1G21528, AT1G21560, AT1G21651, AT1G21660, AT1G21680, AT1G21730,
AT1G21738, AT1G21830, AT1G21920, AT1G21930, AT1G21990, AT1G22010, AT1G22030, AT1G22040, AT1G22065, AT1G22067, AT1G22100, AT1G22110, AT1G22120, AT1G22160, AT1G22170, AT1G22180, AT1G22190, AT1G22230, AT1G22250, AT1G22350, AT1G22420, AT1G22480, AT1G22490, AT1G22540, AT1G22570,
AT1G22600, AT1G22610, AT1G22680, AT1G22720, AT1G22767, AT1G22790, AT1G22910, AT1G22930, AT1G23000, AT1G23030, AT1G23037, AT1G23050, AT1G23052, AT1G23074, AT1G23100, AT1G23110, AT1G23130, AT1G23170, AT1G23201, AT1G23205, AT1G23220, AT1G23240, AT1G23270, AT1G23300, AT1G23330,
AT1G23340, AT1G23350, AT1G23390, AT1G23680, AT1G23690, AT1G23710, AT1G23720, AT1G23724, AT1G23780, AT1G23910, AT1G23935, AT1G23950, AT1G23960, AT1G23970, AT1G23980, AT1G23990, AT1G24000, AT1G24010, AT1G24062, AT1G24068, AT1G24130, AT1G24140, AT1G24148, AT1G24160, AT1G24200,
AT1G24250, AT1G24405, AT1G24485, AT1G24530, AT1G24570, AT1G24620, AT1G24735, AT1G25230, AT1G25320, AT1G25430, AT1G25530, AT1G25550, AT1G25886, AT1G25988, AT1G26090, AT1G26100, AT1G26208, AT1G26270, AT1G26290, AT1G26370, AT1G26380, AT1G26400, AT1G26510, AT1G26530, AT1G26550,
AT1G26558, AT1G26590, AT1G26620, AT1G26680, AT1G26710, AT1G26730, AT1G26762, AT1G26771, AT1G26773, AT1G26795, AT1G26796, AT1G26797, AT1G26799, AT1G26860, AT1G26880, AT1G26911, AT1G26916, AT1G26920, AT1G26921, AT1G26930, AT1G26940, AT1G27020, AT1G27030, AT1G27040, AT1G27050,
AT1G27090, AT1G27100, AT1G27110, AT1G27200, AT1G27210, AT1G27213, AT1G27220, AT1G27250, AT1G27300, AT1G27470, AT1G27530, AT1G27580, AT1G27595, AT1G27660, AT1G27670, AT1G27710, AT1G27850, AT1G27860, AT1G27880, AT1G27890, AT1G27921, AT1G28002, AT1G28040, AT1G28070, AT1G28080,
AT1G28090, AT1G28100, AT1G28120, AT1G28135, AT1G28160, AT1G28180, AT1G28240, AT1G28304, AT1G28307, AT1G28310, AT1G28323, AT1G28375, AT1G28390, AT1G28395, AT1G28570, AT1G28580, AT1G28630, AT1G28695, AT1G28700, AT1G28740, AT1G28815, AT1G28930, AT1G29010, AT1G29025, AT1G29060,
AT1G29080, AT1G29090, AT1G29100, AT1G29120, AT1G29160, AT1G29195, AT1G29210, AT1G29220, AT1G29240, AT1G29250, AT1G29270, AT1G29290, AT1G29430, AT1G29475, AT1G29550, AT1G29620, AT1G29640, AT1G29650, AT1G29660, AT1G29670, AT1G29710, AT1G29715, AT1G29720, AT1G29740, AT1G29780,
AT1G29870, AT1G30016, AT1G30020, AT1G30030, AT1G30050, AT1G30080, AT1G30090, AT1G30130, AT1G30140, AT1G30190, AT1G30200, AT1G30240, AT1G30280, AT1G30282, AT1G30290, AT1G30320, AT1G30350, AT1G30440, AT1G30470, AT1G30475, AT1G30660, AT1G30690, AT1G30710, AT1G30757, AT1G30760,
AT1G30780, AT1G30795, AT1G30820, AT1G30830, AT1G30870, AT1G30930, AT1G30945, AT1G30990, AT1G31030, AT1G31040, AT1G31050, AT1G31072, AT1G31130, AT1G31150, AT1G31166, AT1G31210, AT1G31240, AT1G31258, AT1G31274, AT1G31310, AT1G31319, AT1G31355, AT1G31380, AT1G31440, AT1G31520,
AT1G31530, AT1G31540, AT1G31550, AT1G31660, AT1G31690, AT1G31710, AT1G31720, AT1G31730, AT1G31750, AT1G31760, AT1G31772, AT1G31780, AT1G31850, AT1G31940, AT1G31983, AT1G31990, AT1G32049, AT1G32090, AT1G32160, AT1G32190, AT1G32225, AT1G32250, AT1G32260, AT1G32280, AT1G32290,
AT1G32360, AT1G32375, AT1G32385, AT1G32390, AT1G32420, AT1G32430, AT1G32460, AT1G32520, AT1G32530, AT1G32570, AT1G32670, AT1G32680, AT1G32690, AT1G32700, AT1G32710, AT1G32740, AT1G32763, AT1G32780, AT1G32810, AT1G32820, AT1G32910, AT1G32928, AT1G32930, AT1G33055, AT1G33070,
AT1G33080, AT1G33102, AT1G33110, AT1G33135, AT1G33190, AT1G33250, AT1G33290, AT1G33300, AT1G33380, AT1G33415, AT1G33420, AT1G33440, AT1G33460, AT1G33480, AT1G33600, AT1G33607, AT1G33709, AT1G33760, AT1G33780, AT1G33785, AT1G33811, AT1G33813, AT1G33840, AT1G33850, AT1G33860,
AT1G33890, AT1G33940, AT1G33950, AT1G33970, AT1G34040, AT1G34041, AT1G34046, AT1G34050, AT1G34100, AT1G34110, AT1G34200, AT1G34220, AT1G34250, AT1G34270, AT1G34300, AT1G34320, AT1G34340, AT1G34380, AT1G34392, AT1G34440, AT1G34500, AT1G34520, AT1G34640, AT1G34660, AT1G34750,
AT1G35110, AT1G35120, AT1G35146, AT1G35170, AT1G35180, AT1G35181, AT1G35183, AT1G35186, AT1G35200, AT1G35210, AT1G35220, AT1G35250, AT1G35270, AT1G35320, AT1G35330, AT1G35340, AT1G35370, AT1G35400, AT1G35430, AT1G35461, AT1G35480, AT1G35510, AT1G35537, AT1G35545, AT1G35560,
AT1G35590, AT1G35612, AT1G35617, AT1G35630, AT1G35640, AT1G35660, AT1G35663, AT1G35700, AT1G35735, AT1G35740, AT1G35745, AT1G35770, AT1G35780, AT1G35790, AT1G35820, AT1G35830, AT1G35900, AT1G35950, AT1G35970, AT1G35995, AT1G36010, AT1G36035, AT1G36060, AT1G36070, AT1G36078,
AT1G36095, AT1G36100, AT1G36105, AT1G36110, AT1G36130, AT1G36150, AT1G36190, AT1G36200, AT1G36210, AT1G36250, AT1G36272, AT1G36320, AT1G36390, AT1G36395, AT1G36441, AT1G36445, AT1G36450, AT1G36485, AT1G36490, AT1G36510, AT1G36520, AT1G36570, AT1G36622, AT1G36650, AT1G36660,
AT1G36675, AT1G36680, AT1G36690, AT1G36700, AT1G36730, AT1G36732, AT1G36880, AT1G36925, AT1G36927, AT1G36936, AT1G36940, AT1G36950, AT1G36980, AT1G36990, AT1G37000, AT1G37007, AT1G37010, AT1G37020, AT1G37030, AT1G37037, AT1G37038, AT1G37113, AT1G37120, AT1G37162, AT1G38065,
AT1G38140, AT1G38149, AT1G40099, AT1G40104, AT1G41840, AT1G41855, AT1G41860, AT1G41870, AT1G41930, AT1G42396, AT1G42420, AT1G42430, AT1G42440, AT1G42460, AT1G42470, AT1G42480, AT1G42510, AT1G42520, AT1G42525, AT1G42600, AT1G42602, AT1G42650, AT1G42655, AT1G42698, AT1G42700,
AT1G42705, AT1G42960, AT1G42980, AT1G43000, AT1G43005, AT1G43020, AT1G43030, AT1G43040, AT1G43150, AT1G43180, AT1G43195, AT1G43200, AT1G43280, AT1G43310, AT1G43320, AT1G43330, AT1G43570, AT1G43580, AT1G43600, AT1G43610, AT1G43660, AT1G43666, AT1G43667, AT1G43680, AT1G43720,
AT1G43723, AT1G43760, AT1G43765, AT1G43777, AT1G43810, AT1G43820, AT1G43835, AT1G43845, AT1G43883, AT1G43897, AT1G43900, AT1G43920, AT1G43930, AT1G43940, AT1G43980, AT1G43997, AT1G44010, AT1G44030, AT1G44040, AT1G44045, AT1G44050, AT1G44060, AT1G44080, AT1G44085, AT1G44094,
AT1G44120, AT1G44180, AT1G44224, AT1G44382, AT1G44478, AT1G44510, AT1G44542, AT1G44608, AT1G44707, AT1G44760, AT1G44810, AT1G44820, AT1G44830, AT1G44835, AT1G44890, AT1G45000, AT1G45010, AT1G45015, AT1G45040, AT1G45120, AT1G45163, AT1G45207, AT1G45230, AT1G45243, AT1G45403,
AT1G45545, AT1G45688, AT1G45760, AT1G45832, AT1G45904, AT1G46048, AT1G46192, AT1G46336, AT1G46552, AT1G47317, AT1G47340, AT1G47370, AT1G47380, AT1G47389, AT1G47390, AT1G47400, AT1G47410, AT1G47430, AT1G47435, AT1G47465, AT1G47470, AT1G47480, AT1G47540, AT1G47570, AT1G47606,
AT1G47625, AT1G47640, AT1G47655, AT1G47670, AT1G47680, AT1G47765, AT1G47813, AT1G47860, AT1G47885, AT1G47900, AT1G47910, AT1G47970, AT1G47980, AT1G48010, AT1G48070, AT1G48080, AT1G48090, AT1G48095, AT1G48100, AT1G48145, AT1G48195, AT1G48230, AT1G48280, AT1G48290, AT1G48325,
AT1G48340, AT1G48360, AT1G48422, AT1G48490, AT1G48530, AT1G48580, AT1G48610, AT1G48660, AT1G48690, AT1G48698, AT1G48700, AT1G48720, AT1G48730, AT1G48745, AT1G48750, AT1G48780, AT1G48800, AT1G48820, AT1G48830, AT1G48870, AT1G48912, AT1G48960, AT1G48970, AT1G48990, AT1G49032,
AT1G49050, AT1G49200, AT1G49210, AT1G49220, AT1G49230, AT1G49310, AT1G49330, AT1G49350, AT1G49360, AT1G49420, AT1G49460, AT1G49470, AT1G49475, AT1G49500, AT1G49560, AT1G49730, AT1G49750, AT1G49840, AT1G49960, AT1G50050, AT1G50060, AT1G50100, AT1G50140, AT1G50190, AT1G50280,
AT1G50325, AT1G50330, AT1G50340, AT1G50400, AT1G50450, AT1G50590, AT1G50603, AT1G50630, AT1G50650, AT1G50659, AT1G50660, AT1G50670, AT1G50730, AT1G50750, AT1G50820, AT1G50880, AT1G50950, AT1G50954, AT1G51000, AT1G51030, AT1G51040, AT1G51050, AT1G51090, AT1G51120, AT1G51175,
AT1G51200, AT1G51230, AT1G51240, AT1G51290, AT1G51300, AT1G51320, AT1G51330, AT1G51340, AT1G51350, AT1G51355, AT1G51400, AT1G51402, AT1G51440, AT1G51480, AT1G51520, AT1G51802, AT1G51805, AT1G51810, AT1G51830, AT1G51840, AT1G51850, AT1G51970, AT1G51980, AT1G51990, AT1G52000,
AT1G52060, AT1G52070, AT1G52100, AT1G52120, AT1G52140, AT1G52190, AT1G52191, AT1G52200, AT1G52330, AT1G52342, AT1G52380, AT1G52390, AT1G52420, AT1G52440, AT1G52450, AT1G52460, AT1G52470, AT1G52550, AT1G52560, AT1G52565, AT1G52600, AT1G52610, AT1G52620, AT1G52696, AT1G52700,
AT1G52730, AT1G52750, AT1G52820, AT1G52855, AT1G52857, AT1G52860, AT1G52870, AT1G52900, AT1G52905, AT1G52950, AT1G52990, AT1G53025, AT1G53039, AT1G53050, AT1G53060, AT1G53070, AT1G53080, AT1G53110, AT1G53120, AT1G53180, AT1G53190, AT1G53200, AT1G53210, AT1G53290, AT1G53350,
AT1G53366, AT1G53370, AT1G53380, AT1G53400, AT1G53420, AT1G53430, AT1G53440, AT1G53460, AT1G53543, AT1G53550, AT1G53600, AT1G53610, AT1G53620, AT1G53640, AT1G53930, AT1G53970, AT1G54020, AT1G54035, AT1G54050, AT1G54095, AT1G54120, AT1G54200, AT1G54400, AT1G54410, AT1G54420,
AT1G54445, AT1G54450, AT1G54640, AT1G54650, AT1G54700, AT1G54720, AT1G54740, AT1G54750, AT1G54775, AT1G54850, AT1G54860, AT1G54880, AT1G54890, AT1G54905, AT1G54930, AT1G54955, AT1G54985, AT1G55030, AT1G55050, AT1G55100, AT1G55205, AT1G55210, AT1G55270, AT1G55360, AT1G55410,
AT1G55450, AT1G55460, AT1G55546, AT1G55550, AT1G55590, AT1G55690, AT1G55700, AT1G55760, AT1G55770, AT1G55820, AT1G55840, AT1G55880, AT1G56020, AT1G56030, AT1G56090, AT1G56145, AT1G56150, AT1G56210, AT1G56220, AT1G56230, AT1G56233, AT1G56242, AT1G56270, AT1G56300, AT1G56385,
AT1G56390, AT1G56400, AT1G56460, AT1G56470, AT1G56480, AT1G56490, AT1G56553, AT1G56605, AT1G56620, AT1G56630, AT1G56670, AT1G56680, AT1G56700, AT1G56720, AT1G57565, AT1G57570, AT1G57580, AT1G57600, AT1G57630, AT1G57670, AT1G57700, AT1G57740, AT1G57760, AT1G57770, AT1G57777,
AT1G57790, AT1G57830, AT1G57835, AT1G57860, AT1G57906, AT1G57980, AT1G58010, AT1G58040, AT1G58110, AT1G58130, AT1G58150, AT1G58230, AT1G58248, AT1G58265, AT1G58280, AT1G58310, AT1G58390, AT1G58410, AT1G58460, AT1G58602, AT1G59660, AT1G59710, AT1G59722, AT1G59725, AT1G59740,
AT1G59833, AT1G59835, AT1G59885, AT1G59930, AT1G59950, AT1G59970, AT1G60010, AT1G60060, AT1G60095, AT1G60110, AT1G60130, AT1G60150, AT1G60200, AT1G60310, AT1G60320, AT1G60330, AT1G60410, AT1G60420, AT1G60460, AT1G60480, AT1G60590, AT1G60610, AT1G60630, AT1G60680, AT1G60690,
AT1G60730, AT1G60760, AT1G60783, AT1G60835, AT1G60890, AT1G60900, AT1G60913, AT1G60990, AT1G61050, AT1G61060, AT1G61100, AT1G61160, AT1G61180, AT1G61230, AT1G61255, AT1G61260, AT1G61350, AT1G61360, AT1G61370, AT1G61420, AT1G61500, AT1G61590, AT1G61610, AT1G61620, AT1G61640,
AT1G61650, AT1G61660, AT1G61667, AT1G61670, AT1G61700, AT1G61740, AT1G61750, AT1G61770, AT1G61795, AT1G61830, AT1G61840, AT1G61850, AT1G61880, AT1G61890, AT1G61900, AT1G61910, AT1G61920, AT1G61930, AT1G62020, AT1G62050, AT1G62070, AT1G62085, AT1G62130, AT1G62150, AT1G62190,
AT1G62210, AT1G62225, AT1G62240, AT1G62250, AT1G62290, AT1G62301, AT1G62305, AT1G62330, AT1G62370, AT1G62420, AT1G62421, AT1G62422, AT1G62480, AT1G62500, AT1G62510, AT1G62520, AT1G62530, AT1G62650, AT1G62660, AT1G62760, AT1G62770, AT1G62780, AT1G62790, AT1G62835, AT1G62863,
AT1G62880, AT1G62950, AT1G62975, AT1G62978, AT1G62981, AT1G63010, AT1G63100, AT1G63210, AT1G63230, AT1G63310, AT1G63350, AT1G63410, AT1G63420, AT1G63430, AT1G63550, AT1G63590, AT1G63600, AT1G63640, AT1G63660, AT1G63720, AT1G63740, AT1G63750, AT1G63770, AT1G63790, AT1G63820,
AT1G63830, AT1G63840, AT1G63870, AT1G63960, AT1G64180, AT1G64235, AT1G64300, AT1G64330, AT1G64340, AT1G64360, AT1G64380, AT1G64385, AT1G64470, AT1G64530, AT1G64590, AT1G64610, AT1G64618, AT1G64620, AT1G64625, AT1G64680, AT1G64710, AT1G64800, AT1G64840, AT1G64870, AT1G64910,
AT1G65000, AT1G65010, AT1G65080, AT1G65180, AT1G65295, AT1G65342, AT1G65481, AT1G65483, AT1G65484, AT1G65490, AT1G65690, AT1G65750, AT1G65780, AT1G65845, AT1G65875, AT1G65900, AT1G65920, AT1G65940, AT1G65985, AT1G66010, AT1G66045, AT1G66090, AT1G66110, AT1G66180, AT1G66190,
AT1G66210, AT1G66235, AT1G66300, AT1G66345, AT1G66440, AT1G66450, AT1G66460, AT1G66475, AT1G66480, AT1G66540, AT1G66610, AT1G66690, AT1G66710, AT1G66790, AT1G66820, AT1G66830, AT1G66850, AT1G66880, AT1G66890, AT1G66920, AT1G67010, AT1G67035, AT1G67050, AT1G67060, AT1G67105,
AT1G67120, AT1G67200, AT1G67250, AT1G67270, AT1G67300, AT1G67310, AT1G67340, AT1G67455, AT1G67480, AT1G67510, AT1G67590, AT1G67635, AT1G67640, AT1G67750, AT1G67760, AT1G67780, AT1G67860, AT1G67875, AT1G67890, AT1G67900, AT1G67910, AT1G67920, AT1G68030, AT1G68040, AT1G68070,
AT1G68160, AT1G68180, AT1G68250, AT1G68260, AT1G68270, AT1G68280, AT1G68300, AT1G68340, AT1G68350, AT1G68360, AT1G68380, AT1G68410, AT1G68430, AT1G68440, AT1G68470, AT1G68490, AT1G68500, AT1G68552, AT1G68568, AT1G68570, AT1G68600, AT1G68620, AT1G68630, AT1G68660, AT1G68810,
AT1G68860, AT1G68907, AT1G68920, AT1G69050, AT1G69080, AT1G69130, AT1G69140, AT1G69150, AT1G69160, AT1G69250, AT1G69420, AT1G69430, AT1G69450, AT1G69460, AT1G69526, AT1G69580, AT1G69590, AT1G69650, AT1G69680, AT1G69710, AT1G69760, AT1G69790, AT1G69800, AT1G69818, AT1G69825,
AT1G69860, AT1G69900, AT1G69910, AT1G69990, AT1G70000, AT1G70030, AT1G70040, AT1G70080, AT1G70100, AT1G70110, AT1G70150, AT1G70160, AT1G70185, AT1G70200, AT1G70209, AT1G70250, AT1G70270, AT1G70380, AT1G70390, AT1G70400, AT1G70420, AT1G70430, AT1G70518, AT1G70550, AT1G70581,
AT1G70680, AT1G70720, AT1G70740, AT1G70780, AT1G70782, AT1G70790, AT1G70820, AT1G70870, AT1G70880, AT1G70885, AT1G70944, AT1G70960, AT1G70970, AT1G70985, AT1G70990, AT1G71020, AT1G71140, AT1G71240, AT1G71300, AT1G71320, AT1G71360, AT1G71690, AT1G71691, AT1G71695, AT1G71700,
AT1G71710, AT1G71810, AT1G71840, AT1G71865, AT1G71866, AT1G71870, AT1G71900, AT1G71950, AT1G71970, AT1G71980, AT1G72080, AT1G72100, AT1G72180, AT1G72200, AT1G72210, AT1G72220, AT1G72240, AT1G72250, AT1G72270, AT1G72290, AT1G72420, AT1G72480, AT1G72490, AT1G72500, AT1G72510,
AT1G72530, AT1G72540, AT1G72550, AT1G72570, AT1G72600, AT1G72720, AT1G72760, AT1G72790, AT1G73120, AT1G73130, AT1G73170, AT1G73200, AT1G73210, AT1G73325, AT1G73340, AT1G73400, AT1G73480, AT1G73490, AT1G73510, AT1G73580, AT1G73600, AT1G73630, AT1G73740, AT1G73820, AT1G73850,
AT1G73980, AT1G74010, AT1G74088, AT1G74120, AT1G74250, AT1G74320, AT1G74440, AT1G74448, AT1G74490, AT1G74510, AT1G74680, AT1G74750, AT1G74790, AT1G74830, AT1G74870, AT1G74910, AT1G74929, AT1G74940, AT1G74990, AT1G75000, AT1G75060, AT1G75070, AT1G75090, AT1G75230, AT1G75340,
AT1G75360, AT1G75370, AT1G75388, AT1G75394, AT1G75400, AT1G75510, AT1G75530, AT1G75560, AT1G75580, AT1G75590, AT1G75600, AT1G75620, AT1G75710, AT1G75717, AT1G75730, AT1G75740, AT1G75760, AT1G75810, AT1G75880, AT1G75891, AT1G75900, AT1G75970, AT1G76010, AT1G76050, AT1G76065
